# phloretin BOSS

Organism: Homo sapiens
Source: Enrichr library DSigDB
Set type: genes related to a drug: targets, kinase assay hits, perturbation signatures and literature links
Resource: http://tanlab.ucdenver.edu/DSigDB/DSigDBv1.0/

Genes (30):
- CYP2C9 (cytochrome P450 family 2 subfamily C member 9)
- POLB (DNA polymerase beta)
- CYP1A2 (cytochrome P450 family 1 subfamily A member 2)
- RGS4 (regulator of G protein signaling 4)
- HPGD (15-hydroxyprostaglandin dehydrogenase)
- ESR1 (estrogen receptor 1)
- GSTO1 (glutathione S-transferase omega 1)
- RECQL (RecQ like helicase)
- STK33 (serine/threonine kinase 33)
- INS (insulin)
- ABCA1 (ATP binding cassette subfamily A member 1)
- SLC5A1 (solute carrier family 5 member 1)
- PPARG (peroxisome proliferator activated receptor gamma)
- AQP7 (aquaporin 7)
- ATM (ATM serine/threonine kinase)
- CDT1 (chromatin licensing and DNA replication factor 1)
- CYP2C19 (cytochrome P450 family 2 subfamily C member 19)
- CYP3A4 (cytochrome P450 family 3 subfamily A member 4)
- SLC2A2 (solute carrier family 2 member 2)
- GCG (glucagon)
- HERC2 (HECT and RLD domain containing E3 ubiquitin protein ligase 2)
- FGF22 (fibroblast growth factor 22)
- GBA1 (glucosylceramidase beta 1)
- AR (androgen receptor)
- HSD17B10 (hydroxysteroid 17-beta dehydrogenase 10)
- NFE2L2 (NFE2 like bZIP transcription factor 2)
- PAFAH1B2 (platelet activating factor acetylhydrolase 1b catalytic subunit 2)
- ARSA (arylsulfatase A)
- KDM4E (lysine demethylase 4E)
- GAA (alpha glucosidase)
